Organism: Drosophila melanogaster
Source: Alliance of Genome Resources disease annotations
Evidence codes: IEA electronic annotation

Associated genes (1):
- Wdr81 (WD repeat domain 81): implicated via orthology, IEA based on WDR81 (Hsa)

Disease: cerebellar ataxia, impaired intellectual development, and dysequilibrium syndrome 2
A cerebellar ataxia, impaired intellectual development, and dysequilibrium syndrome that has material basis in homozygous mutation in the WDR81 gene on chromosome 17p13.3.
Identifier: DOID:0070557
Synonyms: CAMRQ2; CAMRQ syndrome 2; cerebellar ataxia and mental retardation with or without quadrupedal locomotion 2; CEREBELLAR ATAXIA, INTELLECTUAL DISABILITY, AND DYSEQUILIBRIUM SYNDROME 2; cerebellar ataxia, mental retardation, and disequilibrium syndrome 2; cerebellar ataxia, mental retardation, and dysequilibrium syndrome 2
Parent terms: is a cerebellar ataxia, impaired intellectual development, and dysequilibrium syndrome
